Organism: Mus musculus
Source: MSigDB 2026.2.Mm, GO biological process

Members (39):
- Akt1 (Akt serine/threonine kinase 1)
- Arpc2 (actin related protein 2/3 complex, subunit 2)
- Atp7a (ATPase, copper transporting, alpha polypeptide)
- Cbl (Cbl proto-oncogene)
- Ccl2 (C-C motif chemokine ligand 2)
- Ccna2 (cyclin A2)
- Coro1b (coronin, actin binding protein 1B)
- Creb1 (cAMP responsive element binding protein 1)
- Ddit3 (DNA-damage inducible transcript 3)
- Enpp1 (ectonucleotide pyrophosphatase/phosphodiesterase 1)
- Errfi1 (ERBB receptor feedback inhibitor 1)
- Fer (FER tyrosine kinase)
- Fyn (Fyn proto-oncogene, Src family tyrosine kinase)
- Has1 (hyaluronan synthase 1)
- Has2 (hyaluronan synthase 2)
- Hdac1 (histone deacetylase 1)
- Hsp90aa1 (heat shock protein 90, alpha (cytosolic), class A member 1)
- Hyal1 (hyaluronoglucosaminidase 1)
- Iqgap1 (IQ motif containing GTPase activating protein 1)
- Itgb3 (integrin beta 3)
- Mars1 (methionine-tRNA synthetase 1)
- Mtss2 (MTSS I-BAR domain containing 2)
- Pdgfb (platelet derived growth factor subunit B)
- Pdgfd (platelet-derived growth factor, D polypeptide)
- Pdgfrb (platelet derived growth factor receptor, beta polypeptide)
- Pdgfrl (platelet-derived growth factor receptor-like)
- Pparg (peroxisome proliferator activated receptor gamma)
- Prkce (protein kinase C, epsilon)
- Ptpn1 (protein tyrosine phosphatase, non-receptor type 1)
- Rasa1 (RAS p21 protein activator 1)
- Rdx (radixin)
- Smad3 (SMAD family member 3)
- Snai2 (snail family zinc finger 2)
- Spon2 (spondin 2, extracellular matrix protein)
- Src (src proto-oncogene, non-receptor tyrosine kinase)
- Syap1 (synapse associated protein 1)
- Tgfb1 (transforming growth factor, beta 1)
- Tlr4 (toll-like receptor 4)
- Yes1 (YES proto-oncogene 1, Src family tyrosine kinase)

Gene set: GOBP_RESPONSE_TO_PLATELET_DERIVED_GROWTH_FACTOR
response to platelet-derived growth factor
Exact source: GO:0036119
